# positive regulation of metaphase/anaphase transition of meiosis I

Organism: Homo sapiens
Source: Gene Ontology annotations
Aspect: biological process
Evidence codes: IEA electronic annotation

Any process that activates or increases the frequency, rate or extent of metaphase/anaphase transition of meiosis I.

Genes annotated directly (1):
- MAPK15 (mitogen-activated protein kinase 15): involved in, IEA

Identifier: GO:1905188
Synonyms: positive regulation of meiosis I metaphase/anaphase transition
Parent terms: is a positive regulation of metaphase/anaphase transition of meiotic cell cycle; is a regulation of metaphase/anaphase transition of meiosis I
Regulates: positively regulates metaphase/anaphase transition of meiosis I
